Organism: Dictyostelium discoideum
Source: Gene Ontology annotations
Aspect: cellular component
Evidence codes: IBA biological aspect of ancestor

Genes annotated directly (3):
- DDB_G0273093 (heat shock protein 70 family member): part of, IBA
- DDB_G0273813 (heat shock protein 70 family member): part of, IBA
- DDB_G0276445 (heat shock protein Hsp70 family protein): part of, IBA

GO term: endoplasmic reticulum chaperone complex
A protein complex that is located in the endoplasmic reticulum and is composed of chaperone proteins, including BiP, GRP94; CaBP1, protein disulfide isomerase (PDI), ERdj3, cyclophilin B, ERp72, GRP170, UDP-glucosyltransferase, and SDF2-L1.
Identifier: GO:0034663
Synonyms: ER chaperone complex
Parent terms: is a endoplasmic reticulum protein-containing complex
